Disease: female breast carcinoma
Species: Homo sapiens
Database: Rat Genome Database disease ontology annotations
Description: A breast carcinoma that is manifested in the female breast.
Identifier: DOID:7843
Synonyms: carcinoma of female breast; mammary carcinoma of female breast
Parent terms: is a female breast cancer; is a breast carcinoma
Evidence codes: IMP mutant phenotype

Genes annotated directly (1):
- FGFR2 (fibroblast growth factor receptor 2): treatment, IMP PMID:31255687
